Organism: Homo sapiens
Source: Probes & Drugs

Targets (4):
- CYP2C8 (cytochrome P450 family 2 subfamily C member 8): biochemical pActivity 5.04
- CYP2B6 (cytochrome P450 family 2 subfamily B member 6): biochemical pActivity 4.72
- FGFR1 (fibroblast growth factor receptor 1): biochemical pActivity 5.51
- FGFR4 (fibroblast growth factor receptor 4): inhibitor; biochemical pActivity 8.27

Compound: compound A34 [PMID: 35635004]
